GO term: nuclear stress granule
Species: Xenopus tropicalis
Database: Gene Ontology annotations
Description: A dense aggregation in the nucleus composed of proteins and RNAs that appear when the cell is under stress.
Identifier: GO:0097165
Parent terms: is a nuclear ribonucleoprotein granule
Aspect: cellular component
Evidence codes: IEA electronic annotation; ISS sequence or structural similarity

Genes annotated directly (2):
- sumo1 (small ubiquitin like modifier 1): located in, ISS
- tia1 (TIA1 cytotoxic granule-associated RNA binding protein): located in, IEA
